Organism: Homo sapiens
Source: Enrichr library Rummagene signatures
Set type: gene sets mined from supplementary tables of open-access papers
Resource: https://rummagene.com/

Labelled up (26):
- ULBP2 (UL16 binding protein 2)
- CDKN2A (cyclin dependent kinase inhibitor 2A)
- CDKN2B (cyclin dependent kinase inhibitor 2B)
- PLAU (plasminogen activator, urokinase)
- FXYD5 (FXYD domain containing ion transport regulator 5)
- RUNX2 (RUNX family transcription factor 2)
- ULBP3 (UL16 binding protein 3)
- TREM1 (triggering receptor expressed on myeloid cells 1)
- ALDH1A3 (aldehyde dehydrogenase 1 family member A3)
- COL10A1 (collagen type X alpha 1 chain)
- RAB27B (RAB27B, member RAS oncogene family)
- EVA1A (eva-1 homolog A, regulator of programmed cell death)
- BID (BH3 interacting domain death agonist)
- ICAM1 (intercellular adhesion molecule 1)
- MRC2 (mannose receptor C-type 2)
- ULBP1 (UL16 binding protein 1)
- NOX4 (NADPH oxidase 4)
- TNC (tenascin C)
- FN1 (fibronectin 1)
- EDIL3 (EGF like and discoidin domains 3)
- TYMS (thymidylate synthetase)
- NTM (neurotrimin)
- ADM (adrenomedullin)
- SPOCK1 (SPARC (osteonectin), cwcv and kazal like domains proteoglycan 1)
- RUNX1 (RUNX family transcription factor 1)
- CTSC (cathepsin C)

Gene list: PMC9918458-41419 2023 5603 MOESM8 ESM.xlsx-S6-Supplementary Table S6 Trend Up And Down Signatures
Study: PMC9918458
